PMC4399223-12885 2015 Article 1187.pdf-2-NR1I3 NR1I3
Homo sapiens, Enrichr library Rummagene transcription factors

Study: PMC4399223
Set type: gene sets mined from supplementary tables of open-access papers
Resource: https://rummagene.com/

Genes (25):
- ANKRD46 (ankyrin repeat domain 46)
- ASB4 (ankyrin repeat and SOCS box containing 4)
- ASPNAT (aspartate N-acetyltransferase)
- CERS4 (ceramide synthase 4)
- CLOCK (clock circadian regulator)
- E2F6 (E2F transcription factor 6)
- GATA6 (GATA binding protein 6)
- GCDH (glutaryl-CoA dehydrogenase)
- GTF2H4 (general transcription factor IIH subunit 4)
- HNRNPAB (heterogeneous nuclear ribonucleoprotein A/B)
- HOXA5 (homeobox A5)
- HOXD8 (homeobox D8)
- IRX6 (iroquois homeobox 6)
- MAFB (MAF bZIP transcription factor B)
- MTA3 (metastasis associated 1 family member 3)
- NR1I3 (nuclear receptor subfamily 1 group I member 3)
- NR2C1 (nuclear receptor subfamily 2 group C member 1)
- NR2F2 (nuclear receptor subfamily 2 group F member 2)
- OTX1 (orthodenticle homeobox 1)
- PAX8 (paired box 8)
- PPP1R16B (protein phosphatase 1 regulatory subunit 16B)
- PROX1 (prospero homeobox 1)
- PYCARD (PYD and CARD domain containing)
- TBX20 (T-box transcription factor 20)
- VDR (vitamin D receptor)
